iModulon: Phage_1-1 iModulon
Species: Streptococcus pyogenes
Database: iModulonDB, dataset modulome
Regulator: Phage_1
Category: Uncharacterized
Overlap with the known regulon: precision 42%, recall 53%
Method: independent component analysis of an RNA expression compendium
Expression variance explained: 3.20%

Member genes:
- int3 (SP5448_02205): recombinase [Replication, recombination and repair]
- SP5448_02210: hypothetical protein [Function unknown]
- SP5448_02215: hypothetical protein [Function unknown]
- ps115_1 (SP5448_02220): XRE family transcriptional regulator [Transcription]
- SP5448_02230: hypothetical protein [Function unknown]
- SP5448_02235: hypothetical protein [Function unknown]
- SP5448_02240: hypothetical protein [Function unknown]
- SP5448_02250: hypothetical protein [Function unknown]
- SP5448_02255: hypothetical protein [Function unknown]
- SP5448_02265: hypothetical protein [Function unknown]
- SP5448_02270: hypothetical protein [Function unknown]
- SP5448_02275: hypothetical protein [Replication, recombination and repair]
- SP5448_02280: hypothetical protein [Function unknown]
- SP5448_02285: hypothetical protein [Function unknown]
- SP5448_02290: DNA polymerase [Replication, recombination and repair]
- SP5448_02295: DNA primase [Signal transduction mechanisms]
- SP5448_02300: nuclease [Function unknown]
- SP5448_02305: DEAD/DEAH box helicase [Replication, recombination and repair]
- SP5448_02315: hypothetical protein [Function unknown]
- rlmL_1 (SP5448_02320): DNA methyltransferase [Replication, recombination and repair]
- SP5448_02325: hypothetical protein [Function unknown]
- SP5448_02330: transcriptional regulator [Function unknown]
- SP5448_02355: hypothetical protein [Function unknown]
- SP5448_02390: hypothetical protein [Function unknown]
- SP5448_02445: hypothetical protein [Function unknown]
- SP5448_02465: lysin [Function unknown]
- SP5448_02470: streptodornase [Nucleotide transport and metabolism]
- SP5448_02475: hypothetical protein [Function unknown]
- glpK (SP5448_02645): glycerol kinase [Nucleotide transport and metabolism]
- glpD (SP5448_02650): alpha-glycerophosphate oxidase [Energy production and conversion]
- glpF (SP5448_02655): glycerol transporter [Intracellular trafficking, secretion, and vesicular transport]
- SP5448_03650: terminase [Function unknown]
- SP5448_03675: hypothetical protein [Function unknown]
- SP5448_03700: hypothetical protein [Function unknown]
- SP5448_03705: hypothetical protein [Inorganic ion transport and metabolism]
- SP5448_03710: hypothetical protein [Function unknown]
- SP5448_03715: hypothetical protein [Function unknown]
- SP5448_03720: hypothetical protein [Function unknown]
- SP5448_03725: hypothetical protein [Function unknown]
- SP5448_03730: hypothetical protein [Function unknown]
- SP5448_03735: holin [Function unknown]
- inlA (SP5448_04060): internalin [Intracellular trafficking, secretion, and vesicular transport]
- SP5448_04390: XRE family transcriptional regulator [Function unknown]
- SP5448_04405: prephenate dehydrogenase [Replication, recombination and repair]
- SP5448_04420: hypothetical protein [Function unknown]
- SP5448_04430: hypothetical protein [Function unknown]
- SP5448_04435: single-stranded DNA-binding protein [Function unknown]
- SP5448_04445: hypothetical protein [Function unknown]
- SP5448_04455: hypothetical protein [Function unknown]
- SP5448_04545: hypothetical protein [Function unknown]
- SP5448_04660: ABC transporter permease [Defense mechanisms]
- skfE (SP5448_04665): ABC transporter [Defense mechanisms]
- yvoA_1 (SP5448_04670): GntR family transcriptional regulator [Transcription]
- glpQ (SP5448_06315): glycerophosphodiester phosphodiesterase [Energy production and conversion]
- SP5448_06320: membrane protein [Defense mechanisms]
- macB_1 (SP5448_06325): macrolide ABC transporter ATP-binding protein [Defense mechanisms]
- acrA (SP5448_06330): ABC transporter substrate-binding protein [Cell wall/membrane/envelope biogenesis]
- SP5448_07280: Cro/Cl family transcriptional regulator [Transcription]
- sic1.01 (SP5448_08725): lysis inhibitor protein [Function unknown]
